Organism: Homo sapiens
Source: DisGeNET, all sources
Class: Disease or Syndrome

Score below 0.1, mostly text-mined (26):
PTH, CDC73, CALCA, CASR, MEN1, RET, ADRA1A, ADRA2B, CCND1, BRS3, CDKN1B, EDNRA, GPR42, IGF1, LEP, MT1A, NTRK1, PTMS, SSTR4, NR4A3, LPAR2, GCM2, KL, CXCR6, ACKR3,
OSCP1

Disease: Parathyroid Diseases
UMLS: C0030517
